Organism: Homo sapiens
Source: singleCellBase
Tissue: Kidney

Markers, PMID 31604275 (1):
- IL7R (interleukin 7 receptor)

Markers, PMID 31604275 (7):
CD3D, CD3E, CD3G, LEF1, TRAC, TRBC1, TRBC2

Markers, PMID 31896769 (3):
- CD3D (CD3 delta subunit of T-cell receptor complex)
- CD3E (CD3 epsilon subunit of T-cell receptor complex)
- IL7R (interleukin 7 receptor)

Markers, PMID 32107344 (1):
IL7R

Markers, PMID 33162821 (6):
CCL4, CCL5, CD52, GNLY, GZMA, NKG7

Cell type: T cells, Kidney
Subtypes: T cells, ILC; T cell
Papers: Spatiotemporal immune zonation of the Human kidney | Single-cell RNA sequencing of Human kidney | Single cell transcriptomics identifies focal segmental glomerulosclerosis remission endothelial biomarker | Identification of a novel cancer stem cell subpopulation that promotes progression of Human fatal renal cell carcinoma by single-cell RNA-seq analysis
